Organism: Rattus norvegicus
Source: SMPDB, Enrichment Map gene sets
Note: members projected from human orthologs

Genes (25):
- Akr1c3 (aldo-keto reductase family 1, member C3)
- Alox12 (arachidonate 12-lipoxygenase, 12S type)
- Alox12b (arachidonate 12-lipoxygenase, 12R type)
- Alox15 (arachidonate 15-lipoxygenase)
- Alox15b (arachidonate 15-lipoxygenase, type B)
- Alox5 (arachidonate 5-lipoxygenase)
- Cbr1 (carbonyl reductase 1)
- Cyp2b2 (cytochrome P450, family 2, subfamily b, polypeptide 2)
- Cyp2e1 (cytochrome P450, family 2, subfamily e, polypeptide 1)
- Cyp2j4 (cytochrome P450, family 2, subfamily j, polypeptide 4)
- Cyp2u1 (cytochrome P450, family 2, subfamily u, polypeptide 1)
- Cyp4f17 (cytochrome P450, family 4, subfamily f, polypeptide 17)
- Cyp4f18 (cytochrome P450, family 4, subfamily f, polypeptide 18)
- Cyp4f4 (cytochrome P450, family 4, subfamily f, polypeptide 4)
- Ephx2 (epoxide hydrolase 2)
- Gpx1 (glutathione peroxidase 1)
- Lta4h (leukotriene A4 hydrolase)
- Ltc4s (leukotriene C4 synthase)
- Prxl2b (peroxiredoxin like 2B)
- Ptgds (prostaglandin D2 synthase)
- Ptges (prostaglandin E synthase)
- Ptgis (prostaglandin I2 synthase)
- Ptgs1 (prostaglandin-endoperoxide synthase 1)
- Ptgs2 (prostaglandin-endoperoxide synthase 2)
- Tbxas1 (thromboxane A synthase 1)

Pathway: Ketorolac Action Pathway
Identifier: SMP0000098
